# sinusitis

Organism: Homo sapiens
Source: DISEASES (Jensen lab), experiments channel; confidence from 1 to 5

A paranasal sinus disease involving inflammation of the paranasal sinuses resulting from bacterial, fungal, viral infection, allergic or autoimmune issues. Symptoms can include fever, weakness, fatigue, cough and congestion. There may also be mucus drainage in the back of the throat, called postnasal drip.

Genes annotated directly (2):
- HLA-DQA1 (major histocompatibility complex, class II, DQ alpha 1): confidence 2, TIGA
- HLA-DRB1 (major histocompatibility complex, class II, DR beta 1): confidence 2, TIGA

Genes annotated directly: confidence 1, TIGA (8):
- SPNS2 (SPNS lysolipid transporter 2, sphingosine-1-phosphate)
- MYBBP1A (MYB binding protein 1a)
- ALOX15 (arachidonate 15-lipoxygenase)
- GGT6 (gamma-glutamyltransferase 6)
- SMTNL2 (smoothelin like 2)
- ARRB2 (arrestin beta 2)
- MED11 (mediator complex subunit 11)
- PELP1 (proline, glutamate and leucine rich protein 1)

Identifier: DOID:0050127
Synonyms: Sinusitides
Parent terms: is a paranasal sinus disease; is a Inflammation; is a Respiratory Tract Infections
